Organism: Homo sapiens
Source: Orphanet rare diseases and associated genes

Associated genes (1):
- STAT3 (signal transducer and activator of transcription 3): disease-causing somatic mutation(s), PMID:29385279 PMID:26980727

Disease: T-cell large granular lymphocyte leukemia
T-cell large granular lymphocyte leukemia (T-cell LGL leukemia) is a lymphoproliferative malignancy that arises from the mature T-cell (CD3+) lineage.
Identifier: ORPHA:86872
Parent terms: is a Large granular lymphocyte leukemia; is a Acquired neutropenia
